Organism: Homo sapiens
Source: miEAA, miRTarBase mature

microRNAs (3):
- hsa-miR-335-5p
- hsa-miR-183-5p
- hsa-miR-98-5p

microRNA set: NFIL3
